Organism: Escherichia coli K-12 MG1655
Source: iModulonDB, dataset modulome
Method: independent component analysis of an RNA expression compendium
Expression variance explained: 0.16%

Member genes:
- araD (b0061): L-ribulose-5-phosphate 4-epimerase AraD [Carbohydrate transport and metabolism]
- araA (b0062): L-arabinose isomerase [Carbohydrate transport and metabolism]
- araB (b0063): ribulokinase [Nucleotide transport and metabolism]
- allA (b0505): ureidoglycolate lyase [Nucleotide transport and metabolism]
- gcl (b0507): glyoxylate carboligase [Function unknown]
- hyi (b0508): hydroxypyruvate isomerase [Carbohydrate transport and metabolism]
- glxR (b0509): tartronate semialdehyde reductase 2 [Lipid transport and metabolism]
- ybbW (b0511): putative allantoin transporter [Nucleotide transport and metabolism]
- allB (b0512): allantoinase [Nucleotide transport and metabolism]
- ybbY (b0513): putative purine transporter [Nucleotide transport and metabolism]
- uxaB (b1521): tagaturonate reductase [Carbohydrate transport and metabolism]
- araG (b1900): arabinose ABC transporter ATP binding subunit [Inorganic ion transport and metabolism]
- araF (b1901): arabinose ABC transporter periplasmic binding protein [Carbohydrate transport and metabolism]
- fucO (b2799): L-1,2-propanediol oxidoreductase [Energy production and conversion]
- fucA (b2800): L-fuculose-phosphate aldolase [Carbohydrate transport and metabolism]
- fucP (b2801): L-fucose:H(+) symporter [Inorganic ion transport and metabolism]
- fucI (b2802): L-fucose isomerase [Carbohydrate transport and metabolism]
- fucK (b2803): L-fuculokinase [Nucleotide transport and metabolism]
- fucU (b2804): L-fucose mutarotase [Carbohydrate transport and metabolism]
- araE (b2841): arabinose:H(+) symporter [Amino acid transport and metabolism]
- yqhD (b3011): NADPH-dependent aldehyde reductase YqhD [Energy production and conversion]
- uxaA (b3091): D-altronate dehydratase [Carbohydrate transport and metabolism]
- uxaC (b3092): D-glucoronate/D-galacturonate isomerase [Carbohydrate transport and metabolism]
- exuT (b3093): hexuronate transporter [Inorganic ion transport and metabolism]

iModulon: FucR/AllR/AraC iModulon
Regulator: FucR/AllR/AraC
Function: Allantoin/glycolate/glyoxylate/arabinose/fucose transport and catabolism
Category: Nitrogen Metabolism
Overlap with the known regulon: precision 79%, recall 63%
